GO term: regulation of cytoplasmic translational initiation in response to stress
Species: Arabidopsis thaliana
Database: Gene Ontology annotations
Description: Modulation of the frequency, rate or extent of cytoplasmic translational initiation as a result of a stimulus indicating the organism is under stress. The stress is usually, but not necessarily, exogenous (e.g. temperature, humidity, ionizing radiation).
Identifier: GO:1990611
Parent terms: is a regulation of translational initiation in response to stress; is a regulation of cytoplasmic translational initiation; is a regulation of cytoplasmic translation in response to stress
Aspect: biological process
Evidence codes: ISS sequence or structural similarity

Genes annotated directly (1):
- GCN2 (protein kinase family protein): involved in, ISS
